NAD(P)H dehydrogenase (quinone) activity
Bos taurus, Gene Ontology annotations

Catalysis of the reaction: NAD(P)H + H+ + a quinone = NAD(P)+ + a quinol.

Identifier: GO:0003955
Parent terms: is a oxidoreductase activity, acting on NAD(P)H, quinone or similar compound as acceptor
Child terms with annotated genes: NADPH dehydrogenase (quinone) activity (6); NADH dehydrogenase (quinone) (non-electrogenic) activity (3)
Aspect: molecular function
Evidence codes: IEA electronic annotation

Genes annotated directly (2):
- CBR4 (carbonyl reductase 4): enables, IEA
- NQO1 (NAD(P)H quinone dehydrogenase 1): enables, IEA

Further genes annotated to more specific terms (5):
- AIFM2 (AIF family member 2)
- AKR1C3
- CBR1 (carbonyl reductase 1)
- RTN4IP1 (reticulon 4 interacting protein 1)
- VAT1 (vesicle amine transport 1)
